OLTIPRAZ
Homo sapiens, DGIdb

Targets (4):
- APEX1 (apurinic/apyrimidinic endodeoxyribonuclease 1): NCI
- CALR (calreticulin): NCI
- PTPN1 (protein tyrosine phosphatase non-receptor type 1): DTC
- PTPN11 (protein tyrosine phosphatase non-receptor type 11): DTC
